Organism: Mus musculus
Source: Alliance of Genome Resources curated wild-type expression
Aspect: anatomical structure

Genes expressed here (5):
- Krt8 (keratin 8): (TS28, immunohistochemistry) PMID:29181608
- Krt13 (keratin 13): (TS28, immunohistochemistry) PMID:29181608
- Krt4 (keratin 4): (TS28, immunohistochemistry) PMID:29181608
- Mki67 (antigen identified by monoclonal antibody Ki 67): (TS28, immunohistochemistry) PMID:29181608
- Runx1 (runt related transcription factor 1): (TS28, knock-in reporter) PMID:23532528

Structure: parotid gland myoepithelium
Identifier: EMAPA:37934
Parent terms: is a parotid gland epithelium
